Organism: Xenopus tropicalis
Source: Gene Ontology annotations
Aspect: biological process
Evidence codes: IBA biological aspect of ancestor; IEA electronic annotation

Genes annotated directly (4):
- dusp10.2 (dual specificity phosphatase 10, gene 2): involved in, IBA
- klhl31 (kelch like family member 31): involved in, IBA
- aida (axin interactor, dorsalization associated): acts upstream of or within, IEA
- dusp10 (dual specificity phosphatase 10, gene 1): acts upstream of or within, IEA | involved in, IBA

GO term: negative regulation of JNK cascade
Any process that stops, prevents, or reduces the frequency, rate or extent of signal transduction mediated by the JNK cascade.
Identifier: GO:0046329
Synonyms: down regulation of JNK cascade; down-regulation of JNK cascade; downregulation of JNK cascade
Parent terms: is a negative regulation of MAPK cascade; is a regulation of JNK cascade
Regulates: negatively regulates JNK cascade
